Organism: Homo sapiens
Source: Enrichr library Rummagene signatures
Set type: gene sets mined from supplementary tables of open-access papers
Resource: https://rummagene.com/

Labelled down (89):
- ACVR1C (activin A receptor type 1C)
- ADAMTS1 (ADAM metallopeptidase with thrombospondin type 1 motif 1)
- ADGRL2 (adhesion G protein-coupled receptor L2)
- AKR1B10 (aldo-keto reductase family 1 member B10)
- AKR1B15 (aldo-keto reductase family 1 member B15)
- ANK3 (ankyrin 3)
- ARHGAP28 (Rho GTPase activating protein 28)
- CACNA2D1 (calcium voltage-gated channel auxiliary subunit alpha2delta 1)
- CADM1 (cell adhesion molecule 1)
- CCND2 (cyclin D2)
- CD36 (CD36 molecule (CD36 blood group))
- CIART (circadian associated repressor of transcription)
- CLCA2 (chloride channel accessory 2)
- CSF2RB (colony stimulating factor 2 receptor subunit beta)
- CYFIP2 (cytoplasmic FMR1 interacting protein 2)
- DBP (D-box binding PAR bZIP transcription factor)
- DIPK1A (divergent protein kinase domain 1A)
- DPP4 (dipeptidyl peptidase 4)
- EPGN (epithelial mitogen)
- ERMN (ermin)
- EXOC6B (exocyst complex component 6B)
- F2RL2 (coagulation factor II thrombin receptor like 2)
- FAT3 (FAT atypical cadherin 3)
- FGFR2 (fibroblast growth factor receptor 2)
- GALNT16 (polypeptide N-acetylgalactosaminyltransferase 16)
- GAP43 (growth associated protein 43)
- GJA1 (gap junction protein alpha 1)
- HGF (hepatocyte growth factor)
- IFTAP (intraflagellar transport associated protein)
- IGSF1 (immunoglobulin superfamily member 1)
- IL13RA2 (interleukin 13 receptor subunit alpha 2)
- INSYN1 (inhibitory synaptic factor 1)
- ITGB8 (integrin subunit beta 8)
- KALRN (kalirin RhoGEF kinase)
- KCNAB1 (potassium voltage-gated channel subfamily A regulatory beta subunit 1)
- LANCL3 (LanC like family member 3)
- LGI4 (leucine rich repeat LGI family member 4)
- LNP1 (leukemia NUP98 fusion partner 1)
- LOXL2 (lysyl oxidase like 2)
- LRRC17 (leucine rich repeat containing 17)
- LRRN4CL (LRRN4 C-terminal like)
- LYPD1 (LY6/PLAUR domain containing 1)
- MAF (MAF bZIP transcription factor)
- MAP3K7CL (MAP3K7 C-terminal like)
- MASP1 (MBL associated serine protease 1)
- MEST (mesoderm specific transcript)
- MMP2 (matrix metallopeptidase 2)
- MN1 (MN1 proto-oncogene, transcriptional regulator)
- MSR1 (macrophage scavenger receptor 1)
- MYH10 (myosin heavy chain 10)
- NCKAP5 (NCK associated protein 5)
- NEK10 (NIMA related kinase 10)
- NET1 (neuroepithelial cell transforming 1)
- NTRK3 (neurotrophic receptor tyrosine kinase 3)
- OCLN (occludin)
- ODAD2 (outer dynein arm docking complex subunit 2)
- PADI2 (peptidyl arginine deiminase 2)
- PALMD (palmdelphin)
- PAMR1 (peptidase domain containing associated with muscle regeneration 1)
- PARD6G (par-6 family cell polarity regulator gamma)
- PER3 (period circadian regulator 3)
- PKNOX2 (PBX/knotted 1 homeobox 2)
- PLA2G4A (phospholipase A2 group IVA)
- PPFIA4 (PPFI scaffold protein A4)
- PSD3 (pleckstrin and Sec7 domain containing 3)
- PTGFRN (prostaglandin F2 receptor inhibitor)
- PTPRZ1 (protein tyrosine phosphatase receptor type Z1)
- RASSF2 (Ras association domain family member 2)
- RASSF9 (Ras association domain family member 9)
- RFX2 (regulatory factor X2)
- RGS5 (regulator of G protein signaling 5)
- SAMD3 (sterile alpha motif domain containing 3)
- SEMA3A (semaphorin 3A)
- SEMA3D (semaphorin 3D)
- SLC2A12 (solute carrier family 2 member 12)
- SPEG (striated muscle enriched protein kinase)
- SPTLC3 (serine palmitoyltransferase long chain base subunit 3)
- STARD5 (StAR related lipid transfer domain containing 5)
- STOX2 (storkhead box 2)
- STYK1 (STY kinase 1)
- SYTL2 (synaptotagmin like 2)
- THBD (thrombomodulin)
- TMEM200A (transmembrane protein 200A)
- TRH (thyrotropin releasing hormone)
- TRIM67 (tripartite motif containing 67)
- TRO (trophinin)
- TTN (titin)
- WDR17 (WD repeat domain 17)
- ZMIZ1 (zinc finger MIZ-type containing 1)

Gene set: PMC9509360-41419 2022 5262 MOESM6 ESM.xlsx-FIG Supp 2A - hBMSC diff-DOWN
Study: PMC9509360
